PSMD9
Homo sapiens, miEAA, TransmiR Transcription factors precursor

microRNAs (2):
- hsa-mir-221
- hsa-mir-222
